# IRF1 K562 HG19 (part 2 of 2)

Organism: Homo sapiens
Source: ChEA3, ENCODE ChIP-seq library
Content: genes bound by the factor in one ENCODE ChIP-seq experiment

Putative targets, continued:
GRAP2 MCCC2 CREM PTAR1 ACER2 NUDT16L2P CFAP43 GOT1 ATG16L1 HSF1 ZCRB1 RNF7 FBXL5 ZDHHC24 XPR1 FCGR2A CCND2 ZNF671 NSUN6 SPTA1 NOC2L CYP51A1 MBOAT1 MRPL35 RSL1D1
KHK SECISBP2L WDR70 RELL2 ATP6V0A1 RGS2 WBP4 H4C3 ZBTB40 CMPK2 DPH7 LRRC27 ZNF215 NEIL2 CAPN7 DDX46 CNIH4 PCMTD1 TNNI3 VPS36 AMFR ACADS SEC24C WARS2 RNF216P1
ZNF121 PPP2R5C CYLD GPR3 NELFA SYNJ2BP-COX16 ING1 CSTF3 ZNF76 MUL1 NACC2 ZKSCAN1 VWA1 SENP5 OAZ2 HES6 PPP2R2A MXI1 ACAA2 TSC2 ITM2C KIAA0825 ACTR5 SHQ1 DICER1-AS1
DNAJC10 ENTPD3-AS1 ASB1 ACBD4 ZNF446 CCNB1IP1 MARCHF6 LAMC3 PLD2 RECQL ITGB3 AKAP17A DNAJA2 STX16 ERGIC2 YWHAG REL-DT EXOSC6 MIR611 PREB VAT1 GOT2 IBA57 HSD3B7 SNTB2
FBXO7 SPRY4 DDX3X DHDDS EMC1 SMC5 ARL2-SNX15 CALR3 PLA2G6 NSUN3 VTI1B TIMM10B MORN1 NDUFB5 TIMELESS UFSP2 SLC25A30 AP1S2 SLC35D4 SNORD22 LIG1 EXOC4 ACYP1 MIMS1 FYRD1
HNRNPU NLE1 GTF2E2 TYW1B BTN3A2 ZW10 MRPS7 VCPKMT ASF1A VPS25 CLCN7 MOV10 C2CD5 PPP1R16B SLC12A5 RHOT2 BAGE3 PSMC6 AGPAT3 CDIPT RSRC2 HNRNPA3 ZNF594 SPATA2L LYRM4
DMWD SRP19 HMMR EDEM2 MORF4L1 DNAJB4 RTCA RNF146 ADAMTS3 RNF216 FAM185A ARID2 EIF2AK1 EIF3I COX4I1 DYNLT1 RBL2 EXOSC3 DLAT DIPK1A VDR MATCAP2 SDF2 ZBED5 ATP8B3
ABHD6 CCDC159 DCTN1 ZNF776 PFKP TAF9B TUT7 ARF5 ZC3H8 RUNDC3A MYSM1 DDA1 ATG10 MRPS23 PSMD2 ZNF615 ZSWIM7 MIEN1 RMDN1 RPS9 MBTPS2 NRM GADD45A SART3 MIR4529
ANKRD53 SLC25A29 ZFP14 PLK4 CTU2 BAIAP2L1 MRPL47 NAP1L5 CEP78 SLC1A5 DNAJA1 DRAM1 STAG3L4 DOK2 L3MBTL2 UBIAD1 NCOR1 BMS1P4 PLEKHA5 PDXK TAF13 MRPL20 ST7-OT4 SMG9 DYNLT2
HSCB ANKRD49 ATP5MF YKT6 ARFGEF2 PFKFB3 RPL13 ZNF48 IRAG1-AS1 TERT ZC3H15 ZNF571 TMEM9 MRI1 KDELR1 CSK MRPL43 YIF1B NF1 SARNP AAMP DLG1 ALDOA CAPN6 TENT2
ASNSD1 CDK5RAP3 PDE3B CTSH RHBDD1 STX17 TWSG1 PYGB SAT2 LRRC41 SNORD101 PMPCA KRT19 LEO1 CNOT6 TTC32 RBM26-AS1 TMTC4 DNPEP BET1 CCNG1 TMX2-CTNND1 COQ4 CNKSR3 TATDN3
MRPL30 SP110 TNFRSF10B LSM4 ABCA15P PHYH DYNC2LI1 FASTKD1 CDCP1 SAMM50 RPL7A ZNF354B NOP53 CHMP2B GON4L DPH2 AGPAT5 IFITM3 TALDO1 BRF2 G3BP2 ZWINT COQ9 PPM1B KIF21A
AIMP2 BLOC1S2 SLC38A6 TLE6 SAT1 CLPP H2AC13 MIR4706 H3P6 UXS1 MON1A IFI27L1 RASL11B NFYB C1D RELCH MRPS30 DHRS1 CLYBL CREB1 RDM1 CHERP STK16 TAF6L ZFAS1
TRMT10C DSCR4 IQCC PDAP1 NDUFA9 LEMD2 ERCC3 TBCC SYNRG MLX TMT1A HSF2 LYSMD4 TFRC MARF1 CTR9 TBC1D22A LGALS12 ZNF429 PRDX6 BRWD1 IER5L JUN DDHD2 CD274
ARL16 BBX BLTP3B RPF2 KCTD18 NKTR VPS18 POLG2 TIMM8B RBM27 DYNLRB1 SLC38A7 ITCH HILPDA TACO1 PSMG3 SNX1 SLC39A9 MCM6 FTL NDUFA12 TMEM41A TOB2P1 DPH1 PTGES
GMPR INO80B-WBP1 IDH2 PSMA1 FBXO3 TPST2 DPH5 ZNF670-ZNF695 MIPOL1 ISG15 WDTC1 SKP1 PHB2 PSMG3-AS1 NDUFC1 SRF VPS13C TMEM62 RNASEH2A RNF32 ANKRD31 TMBIM6 SPHAR VPS37B ALS2CL
ZNF107 LINC00467 HGSNAT AHSP NPM1 NAXD CEND1 EEFSEC SNAP29 LIG4 HINT2 TP53 HTATSF1 SENP6 B4GALT7 MRPS21 MELTF LINC01194 SLC25A23 CEP120 TNIP2 ZNF512 NEDD4 WDR19 DCAF11
PIGK KCTD19 JRKL ADSS2 PDZD7 INO80D ANKRD26 BBS7 EFL1 HSP90AA1 ZNF557 POLK UBL3 OSBPL11 NOL9 HS3ST3A1 MCM10 HDAC10 NDUFB8 ZBTB17 ZNF585B PCDHB13 CBS C1R PSMG4
NUBP1 LNX2 SSB IARS2 DRG2 CYRIB RSRC1 DYNLT2B INPP4A METTL14 SLC9B1 EIF4G2 URGCP LRSAM1 KIF2A POLR1E MOCS2 RTP4 PAGE5 WDR25 EIF3G CLCN2 CD320 COASY MIEF2
CFL1 KHDC1 RPL7L1 ENDOD1 RANBP1 DNAJC21 RIOX2 CEP85L TRAPPC4 CCDC126 CYB561A3 MRPL2 ANO8 BCLAF1 SNRK STK36 NCKIPSD ZP3 FOSL1 HEXD TRIM32 ABCD4 ZNF790 GPS1 ORC1
HCG4 MRPL3 STXBP6 RNF34 TOMM70 ZNF562 SLC66A3 SMYD2 PLEKHF2 USP33 ZNF700 PIK3R1 PSMA2 BRMS1 ZBTB43 WRAP73 MAD1L1 GHDC SRGN VPS16 CKB UBR3 BUB3 MTHFD2 EEF1E1
MYBL2 CTSO DGAT1 RSAD1 DMAC2L MIR718 TRIP6 LUC7L3 NXT1 HERC6 GARS1 NCDN ZNF410 STK17B ZNF653 TMEM150A NIPSNAP3A SNORD30 CAMTA2 TTC29 MIR155 PCYT1A CDC42 PRELID3A PRPF18
RPP30 NAA25 F2R THAP7-AS1 COMMD4 MBD2 NR2C1 CEP192 TRAPPC3 POLR3D RBMX PRDM1 MTHFD1 ALDH6A1 TMEM138 ABCA1 RHOB TMEM223 STEAP3 ATP6V0B COX7B ENDOG SEC22A TRAPPC12 TTC38
DCUN1D4 SRRM3 KCNC3 CCDC102B MIR3178 SNORD65 UBA1 MPV17L2 PRIMPOL ZSWIM6 BAGE4 ITGB3BP UBC TUBB3 TGFB1 ALG6 HSF2BP RAB12 PDCD4 EFHD2 GCC2 EXO1 DAGLB IFT80 RAB11A
GCA TM9SF2 ARL8B UBA6-DT SNORA57 E2F1 SUMF1 MAN1B1 JMJD4 LGALS3BP SF3A3 XPO7 METTL17 WDPCP UBQLN2 CEP19 IRF2 DHRS7 ALG14 TICAM1 MRPL10 RRP7BP DTNB GNL2 B3GAT3
JUNB TOMM22 ZNF518A ALG12 MZT2B DEFB132 ZNF32 HPS1 RAP2B CPSF4 ATP5F1A RPL13AP5 CINP TFAP4 CYB561D1 ZNF850 ACSL3 TRAPPC5 TM7SF2 ORMDL3 SMC2 MX2 MRPS24 GORAB TTC21B
CLN6 RAD52 LSM1 SNX2 UBLCP1 INPP5D TPMT PHACTR4 ZNF92 SEC23IP TPD52L1 FPR1 ABTB1 DNM2 LAMA5 B2M MAGOH DHH RRP1B GDI2 ZDHHC5 AP3M2 ERAL1 FAM171A2 IFT122
TNFRSF21 RNF43 FCHSD1 NFIC ATP6V1E1 FAM13A PFDN2 TMEM50B NEU3 ZNF441 PCOLCE ARMC7 WIPI2 SRSF6 CDC42EP1 MSRA PTGR3 ARFIP2 NUSAP1 JMJD7 FAH USP48 IFIT1 CD99P1 PPP1R15A
SIRT6 FBXO21 ZNF770 LINC00115 SPRY1 VTRNA1-2 RAD23B AARS2 GRWD1 HMGN3 ADM ZDHHC7 HNRNPA1L2 YWHAZ ZDHHC9 TRMT13 ZFAND2A FAF1 MRPS26 LONRF3 H4C1 FLOT2 PSMD9 SLC31A1 OGFOD1
ZNF155 GSTT1 SURF2 NUCB2 SCAF4 SLC2A6 MIR4258 SCAMP3 FAM89B ASPM VMA12 ZBTB4 DCTN6 RBM28 RRP15 NME6 TNFRSF1B HARS1 POLD3 RANBP6 MRPL45 KIFBP EHD2 UBE3D MTRR
DDX20 PDP2 ABHD13 WDR18 LDAF1 WASF2 RBM19 BEX4 NSMCE1 CDK6 TAPBPL NCBP1 ADAT3 GSR DNAH9 ZNF837 EFNB1 TCEAL9 ITGB7 BRIX1 KDELR2 LINC00273 UPF3B ZSWIM1 ZNF616
CYTH1 PTCD2 ALKBH8 CCDC169-SOHLH2 NAA35 NRF1 MRPL38 MED19 HDAC3 NUP62CL EPB41L5 PDZD8 PTGDR2 CDK2 GFUS MLF1 CCDC22 UBE2B MPHOSPH6 ZNF425 SSBP1 PISD KHDC4 ZNF347 CDC5L
ZNF408 PPID GABARAP APOO PSMA3 P2RY1 FOXJ1 GLT8D1 KLHL28 PIM2 RAB2A H3C10 CCDC80 TRIM59 XRCC4 RCE1 PTPN2 DDX60 RBM34 CWC22 MIR3917 UBALD1 ZNF443 CACYBP SLC3A2
PSMB1 OSTF1 FAM86HP ADAM10 ETV7 RIDA APOOL QARS MAT1A JUND ZNF169 IGF1 POLR2B GDPD1 PI4KB ZNF239 THYN1 DEDD2 SLC25A16 SARS1 SLC25A39 MECR MED9 PPP4R2 EEF1AKMT1
DDOST HES4 SEC13 RPL19 MIR320A MRPS10 CDK11A YIPF3 SYTL2 TIFA C3AR1 RBM25 TMEM131L MSX1 MAPDA GORASP1 CCDC51 H4C5 HIF1AN SLC16A9 MICAL1 HNRNPM ENOPH1 BCS1L CCDC142
EAPP XPNPEP1 SEC16A GPHRB P4HA1 CDCA2 PPM1G AP3M1 KRABD4 YWHAQ CEBPG APOL1 NRIP3 TMEM106B DECR2 MAP3K8 PDS5A PORCN ZNG1E ORAI3 ZNF580 HACD3 MNX1 CCDC82 TSPYL6
CTSC MINPP1 AXIN1 NDUFB7 FKBP1A VPS33A DUS4L RUSC1 SSR3 POLR2D NOP56 KLHL32 CTNND1 EI24 TEP1 C1GALT1C1 CNNM3 RINT1 DENND1A GGA2 LHPP ANKRD10 ANKLE1 KIAA1143 PPP6C
ZNF589 BPHL FAM78A CLINT1 NEK7 SMIM11 CD58 HSPBAP1 R3HDM4 MPV17 CDC42SE1 POLDIP3 RELT ST6GAL1 EBP DNAJC24 FANCF ZNF846 PTPN18 SNORD26 RPL5 WEE1 TAF1D EPN1 SLFN5
LUZP1 TM9SF1 UTP15 NIT1 EIF3J TMED2 SMIM26 PCED1A DPY19L3 ZMYM1 TOR2A ARHGAP29 BIRC5 RPS26 ZNF224 TMEM179B TPK1 COPZ1 NANP SMARCD2 MED12 RPL15 CAD STX16-NPEPL1 AEN
RBM33 RP2 OVCA2 ERCC6 EMC3 BABAM1 GTF3C5 POLR2M HIGD2A SLC8B1 UBE2J2 MCPH1 KHNYN C2CD3 CLTC VPS39 RAB3D HYCC1 THUMPD3 SMG7-AS1 PPIF SP2 PPP1CA RPL17 BRAT1
SEC23B ABCB9 RPS23 ID1 AP1B1 PXK CDK12 GTPBP3 GUSBP1 DKKL1 MED4 KLHL20 DMAP1 ENPP7 DLGAP1-AS1 ST6GALNAC4 EEF1AKMT2 GSTM4 KLHL25 PMPCB ATP5MF-PTCD1 ZNF519 SDHAF3 PIAS1 HELZ
AHNAK2 RNASET2 ZNF572 CD63 CHPF2 ZNF394 ARGLU1 CHD6 LONP2 TTC33 ACTR2 PIAS2 POGLUT2 LIG3 ZNF518B CSAG1 UBL5 SBDSP1 TWF2 PMS2P3 SLC30A9 VTRNA1-3 CENPW DCTN4 TMBIM4
FBXO22 H2AC25 ZFAND5 MIR3191 NEK1 IRF3 OR51B5 RP9 ZNF300P1 REPS1 STK11 DCTPP1 NOL6 TRIM38 SRPK1 MAGEA12 MFN2 GYPC DDX19A SLCO4A1 BBS10 IQCE ERCC6L2-AS1 LAGE3 MYBBP1A
TRPT1 ARMC1 PPIL3 H4C2 SNAPC5 PPP1R14A ZMYM2 ITM2A GEMIN4 RGS5 SH3BGR TRPM4 ANKRD34A LSM7 CWF19L2 PLPP6 CDC23 APLNR RAD18 XYLB GPN2 C1QBP SP140L ZFAND4 ZNF839
PML WDR31 NOP58 PSME3IP1 ISCA1 ZNF627 INTS13 SNAPC3 FKBPL PLXNA3 ZNF816-ZNF321P SMS CLOCK ZNF81 HDAC11 HEATR1 RPL34 DCUN1D1 MAP3K4 MRPL1 H2AZ2 DTD1 NRDC COLGALT2 ORMDL1
PDE12 TMEM101 CYB5R4 ZNF774 TTC17 COPG2 LDHA GBP1 NUP50 FECH CCDC57 PFDN4 APOL2 GPR180 OPLAH LRRCC1 ARCN1 KIF20A ATP6V1G1 CYP1B1-AS1 ZNF665 EPOR GCH1 ELL2 TRMT6
SCML2 PSME1 CRYZ TRAPPC6B STXBP2 ZBP1 PPWD1 NHERF1 REEP6 MMACHC HBS1L BATF2 ZNF490 PSMD6 COPB1 DYNLT3 LDB1 DLGAP5 POLD2 DYSF ZNF576 RAD21L1 PARP4 IFNAR2 VRK1
SNAP23 GATAD1 SPHK2 CDCA8 STK4 ELOA UNK ZDHHC4 MRPL16 UGGT2 ADAMTS6 ARHGAP33 IFT22 BARD1 RPS3A ERCC5 DSEL WARS1 NUDT1 DDX39A UBXN8 TRNAU1AP TAMM41 SAFB FERMT3
PARP12 PLLP AREL1 CFAP57 HSP90AB1 GLOD4 RAB5B LPCAT2 GATC TIMMDC1 TMEM161B RAPGEF6 CLIC4 SNRNP27 DCAF10 QKI COX8A SHC1 CCT6A SERGEF FBXL8 OTUD6B LAMP1 LMAN2 RAP1B
GTF2H3 ZNF696 SNORD31 CDKN1B PPHLN1 ZXDC RAB10 ATG4B DEPDC1 RBM4 HOXB9 MRPL24 MED25 RUSC2 HELQ NDUFA2 EFCAB7 EXOSC9 CLN3 TTF1 ZNF277 USP46 RHPN1 BCL2L2 FAM199X
CLTB MBIP ZNF101 SERF2 MRPL13 ETNK2 MCM3AP-AS1 OTUD4 SENP1 RPAP2 BAMBI STK38 ACADSB ZBTB10 THAP6 SAGE1 USP21 DYNC2I1 TOLLIP DNAAF1 ZNF695 RAB11FIP1 TMEM8B UNKL CDH24
SMYD5 H3-3A ANKRD18DP MCRS1 PDE4A TAF1C DSG2 DDX60L TMED7 MIS18A EXOSC1 NIPBL VAPB FAM114A1 ZNF799 HHEX ZNF75A RNF170 QDPR GLB1L2 LLPH ZNF805 BCL7A PLD4 WDR24
ABRAXAS2 SLC38A2 UNC93B1 STAT6 SERTAD1 RSL24D1 CSRNP1 CKS1B IFT38 GPR63 NOP2 MMP17 IK SAMD9L PNP PRICKLE3 RPS27 IFNGR1 NR4A2 TROAP CENPQ ZBTB25 TRIM25 SMPD2 DPCD
FOXL2 DPH3 E2F4 RCHY1 SGO1 HMBOX1 PPCDC DPM3 CITED2 CDKN3 CLEC2B METTL3 SF3B5 ACOT7 TMBIM1 PLCB3 HIF1A NEDD1 SCN9A GNPNAT1 PGLS ZNF74 LEPROTL1 GBGT1 ZNF227
ACO2 EEF1G PILRB NMNAT3 RNU11 DDX11 B4GALT1 H3C2 BEST1 STK24 RPL14 BTN3A3 PIP4K2A ZNF35 CCZ1 TBCD FBXO24 FANCE PAN2 TFAM TMEM14A MTMR9 PKM RNF122 TIMP1
IFT70B SFI1 PREP ZNF554 BAG5 GOLGA1 LCMT1 RPS15 MKRN2 SUPT20H SNX24 DDX47 GNPTG COPS9 RPSA2 ERAP1 SUMO1 SCFD1 RAMAC RECQL4 ITIH4 MICALL1 TTC21A BRD9 ATP5PO
CUL4A N4BP1 CEP72 CTSD SNX3 PEX19 FTH1 ZNF629 HAT1 RAB19 JRK NMU TBC1D15 SNHG1 RPN1 ZNF652 FAM86C1P DDO MXRA8 PLSCR3 CCDC12 DEPDC4 RNF166 GTF2B KDM4A
BRD8 TMEM167A WDR45 IRAK2 MKNK1 RNF145 CCT4 SAAL1 RPS3 TMEM234 SNU13 ZNF45 MSRB2 TMLHE P4HA2 SLC7A5 ZCCHC4 SEC61G PRPSAP1 BTN3A1 TNFRSF14 RPS19 PDLIM5 ZNF800 TRIM4
SLC25A27 TDP2 NSL1 SDAD1 PARP10 PTPN6 KLHL7 SND1 MAP1S RALY HNRNPUL1 SMARCA5 TRIM5 YME1L1 SEPHS1 TMSB10 ANKRD30BL CCDC107 MCM2 DHDH ECHDC3 MIR4646 MGAT4A AFAP1 KPNA6
SLC25A5-AS1 OAS1 GFM1 ABCB6 CHUK NT5C BACH2 DHX8 ZNF507 TIMM9 CBLL1 COPS7A POGLUT3 RCC1 PSMD8 UCA1 SNORD32A ZNF681 FAM111A IFT57 PTPN9 WASHC2C SKIL FGD2 MRPL14
ZFAT BEND3 TK1 PSMC3IP SLC75A1 CASP7 ARV1 BNIP2 SLC23A1 ANAPC10 GALNT2 HEBP2 ARVCF PRKAG1 LIN7C CCDC152 PRR14L SLC9A8 TRIM21 ZNF195 CCDC148 DNAL1 CCDC69 PTPMT1 IER3
MAP2K5 DPP7 MIR3175 FKTN DET1 CEP55 TMEM14B FNBP1L CMTR1 XPO5 KRI1 NPHP4 DCAF5 JARID2 FGFR1OP2 EPG5 COMMD1 LETM1 CCDC137 NSUN5 FANK1 NOC4L POLA2 SYS1-DBNDD2 SPIN4
CSPP1 B3GNT2 WT1-AS MRE11 COQ7 API5 NDUFB6 IL15 FER ZFYVE27 LSG1 GPX4 ZBTB49 RPA2 LARP1 UPF2 FOS SETD4 DGUOK ABAT DGCR6L HAUS5 MAPK14 DNAJC9 UBA7
PDZD11 TMED7-TICAM2 RFC5 ZNF267 DENR RPS6KB2 CDS2 R3HCC1 MMUT SIPA1L3 NME7 SUCLA2 RPL13A SKA3 AFG2B BTK GET1 ZNF563 TJP1 BCL6 PHC3 ARHGEF11 HLA-E LTO1 RPP40
CASC2 TRIM68 GPATCH8 SDCBP PYCR2 COCH METTL15 FIBP NOM1 ABRAXAS1 MYL12A LINC00200 RAD9B THUMPD2 SLC9C2 ZPR1 SKAP2 POFUT3 ABCA7 TUT1 PWP2 DVL2 BCAS2 MESD POMT1
STX7 ELOVL7 GATD1 SLC35F5 B4GALT4 ZNF44 DNASE2 ZNF585A RNF103 HOXB2 SLC6A9 AKAP9 CRPPA CTNNBL1 RAD50 CST3 RAD51D TMEM33 SUPT3H PSMD4 EIF4EBP1 MPZL1 TDRD7 SMARCAD1 MED24
USF3 PIGG FIG4 ZNF251 ADIPOR1 MSH6 PELI1 CFAP144 TES UNC5B SPICE1 MPP1 TRMT11 EIF3M ATL2 ERI1 SSR1 MARK3 ABHD11 CEP152 ZNF587 TRPV2 SLC25A21 RNF138 NFKB2
MTCP1 SNHG7 CIRSR MRPS28 SFXN3 JAGN1 MIR3199-1 POLR1H PTDSS2 SLC22A5 RNF8 ARAP1 RNF144A DFFA UBE2Z ISL2 DHX58 SNORA70E RNF141 HIGD2B PARN SLC2A3 ZC3H12A CNNM4 EXD3
KARS1 TRIM62 RAD9A NAMPT GTF2IRD1 DYNLL1 NOL3 RABEP1 EEF1D GALK2 ZNF317 COPS5 ZNHIT6 DHX33 IQGAP3 MOB3C ARF3 MEGF9 GDF15 LGALS9 ST6GALNAC1 ATG2B MRPL12 MID1IP1 TBCCD1
TBCE SLC35A4 POC1A PARK7 ZBTB7A ECE1 TRPC4AP CCDC66 ARNT SDHAF1 FAM8A1 RNF4 IL21R UAP1L1 NEURL2 DSCR8 UAP1 NUDT22 SNAP25 CLNS1A RNF10 NTAQ1 UBXN7 WDR91 PIM3
KRT10 ZNF844 ST7 ATF7IP TDG VASN SP100 SLC39A8 DHX30 RPL23 MAGEB2 MARS1 TSFM RAB3GAP1 DHX15 RPS6KA4 FMR1 SLC25A43 OAF TOX4 ACAD9 RNF115 ZNF624 NDUFV1 NMI
KIF20B FADD MED31 KIN CARS1 XTBD1 MIR4470 RHBDD2 ZNF726 PLEKHM2 RNF2 PLBD2 ZNF714 TEX261 ZNF419 EMG1 RDH14 MANBAL TESK2 MTHFR PHKG2 ATRN CLIC2 ASPSCR1 DDX51
SAP30L-AS1 UQCRC1 CCDC86 ZDHHC20 MORC3 ALS2 NCOA5 GALNT4 CDK11B TACC2 ZNF335 SUV39H2 SPCS2 PDCD2 APOBEC3C RRP1 GPATCH4 ACTL6B CHCHD10 PDXDC1 OGDHL INTS5 VCF1 PPP3CC USP39
DCUN1D5 UNC45A DPM1 PSMA7 DRAP1 LINC00235 TMEM158 ZNRF2P1 ARRDC2 JPX ALG1 CS SLC30A5 MIR4273 CRELD1 SNORD25 MED17 RBM43 NMT1 ZNF438 SLC35H1 COA7 CDC45 SDF2L1 DXO
KRR1 BOLA3 STAU2 KMT2E-AS1 RNFT1 SLC36A1 LENG8 MRM1 S100A11 SPEF1 EIF4A3 ARFGAP1 RPL29 AMACR TNPO1 NCAPH2 KIF15 MLF2 ATP23 ZNF276 CDCA5 MAGEF1 STN1 PEX10 TSPAN13
LRATD2 H2AX CDC6 LRRC23 IRAK4 MTPN ZNF18 SLC11A2 DHODH KIF18A THSD1P1 RP9P RAB5C LOH12CR2 AVL9 SNAR-G2 ZC3H13 CIAO2B POLE3 POLR2J4 TMEM79 NRBF2 ATAD1 LSM6 PSMB10
CCAR2 EBPL TXNIP LINC01446 DGCR2 TMEM68 FAM86C2P ALDH2 FBL PRKCSH KLC1 ALG5 COPE HSDL1 CD81 HOXB4 CLN5 PRRC1 METTL2A MTERF1 ARHGEF2 WDFY1 RFPL4B RFT1 SCAP
IGSF3 TMEM108 GMPR2 UBL7 TAGLN2 DCK SCARB1 MOB3B ZNG1C NDFIP1 SGSM3 GRN LY6E ANGEL1 SMU1 ZCCHC17 DCXR NARS1 CREG1 VCP MED6 DHCR24 PCCA URM1 SOCS5
ZNF430 H3C7 CBX1 CFAP92 TMEM120A YTHDF2 PRMT7 KDM5C ABO AKAP8L NT5DC3 ZNF184 ACBD5 OCEL1 TEX10 TPRKB GCKR ARPC1A YIPF4 ARPP19 TEC PPM1F DDHD1 KPNA5 PNPO
SMAD4 PTRH2 CEP63 MAST1 LSM10 PALS2 PNPLA4 PRSS30P NVL EME2 TCTN1 DCAF4 SPPL2B ZC3HC1 DNAJC11 ATM DKC1 PLEKHM1P1 CRIPT PGGHG CD59 MRPL39 HSPB1 ARMC10 ANKRD13A
LTN1 SUPT16H CIAPIN1 SDC4 UPRT BTG3 ZNF674 CCM2 SLC25A15 ORC6 DSCC1 ZEB1-AS1 GPN3 TMEM150B RPL36AL FAF2 TAF5 MRPL45P2 CASS4 KMT2E LYPLA1 PEX14 MED27 KMT5B RPL36
ASB3 AASDHPPT SBDS PTTG1 HOOK2 BUB1B NUP107 PPM1J SGTA CRBN ZNF526 RNF25 SPATA13 EP400 RAD51C BCL2L12 RRAGA XPO4 PIGT TMEM161A PTPDC1 USP4 MND1 FAN1 FASTKD4
NPLOC4 IL17RA SRRM1 RABL2A OTUD7B ZNF600 ELP1 MIR2861 ZDHHC13 H3-3B FAM86DP TAPT1-AS1 AKAP1 RMND1 SPATA4 SNIP1 LENEP GLYR1 UTP25 FKBP15 STARD5 MOK TMEM140 CSNK1G1 HECTD3
FGF13 EFHC1 NUP88 FANCM MRPS35 ACSL4 SPIN2B ALG11 SLC25A33 GPRIN1 ZC3H7B AKIRIN2 SSX2IP RNF11
